RITUXIMAB
Homo sapiens, Harmonizome dataset DGIdb Drug Targets 2026

Link: https://dgidb.org/results?searchType=drug&searchTerms=RITUXIMAB
Set type: drug
Association: protein-drug associations by data aggregation and curation
Measurement: association by data aggregation

Genes (25):
SLC35F4, TNIP3, OXNAD1, CIDEA, NCF4, CXCL13, GSTA1, CBR3, CYBA, CXCL12, FCGR3A, MS4A1, TET2, RPS19, XIAP, HLA-B, ABCC2, TGFB1, IL2, NOS1, ABCG2, ABCB1, IL6, JAK2, TP53
